Phenotype: Hypoplastic dermoepidermal hemidesmosomes
Species: Homo sapiens
Database: Human Phenotype Ontology gene annotations
Description: Underdeveloped hemidesmosomes at the dermoepidermal junction. Hemidesmosomes are the specialized junctional complexes, that contribute to the attachment of epithelial cells to the underlying basement membrane in stratified and other complex epithelia, such as the skin.
Identifier: HP:0020117
Parent terms: is a Abnormal dermoepidermal hemidesmosome morphology

Genes with this phenotype in their diseases (7):
- COL17A1 (collagen type XVII alpha 1 chain): Late-onset junctional epidermolysis bullosa (ORPHA:79406, occasional)
- ITGA6 (integrin subunit alpha 6): epidermolysis bullosa, junctional 6, with pyloric atresia (OMIM:619817, 1/1); junctional epidermolysis bullosa with pyloric atresia (OMIM:226730, 3/3)
- ITGB4 (integrin subunit beta 4): epidermolysis bullosa, junctional 5A, intermediate (OMIM:619816, 2/2); junctional epidermolysis bullosa with pyloric atresia (OMIM:226730, 3/3)
- LAMA3 (laminin subunit alpha 3): Severe generalized junctional epidermolysis bullosa (ORPHA:79404, very frequent); epidermolysis bullosa, junctional 2B, severe (OMIM:619784, 1/1)
- LAMB3 (laminin subunit beta 3): Severe generalized junctional epidermolysis bullosa (ORPHA:79404, very frequent)
- LAMC2 (laminin subunit gamma 2): Severe generalized junctional epidermolysis bullosa (ORPHA:79404, very frequent); epidermolysis bullosa, junctional 3A, intermediate (OMIM:619785, 2/2)
- PLEC (plectin): epidermolysis bullosa simplex 5A, Ogna type (OMIM:131950); junctional epidermolysis bullosa with pyloric atresia (OMIM:226730, 3/3)
